Organism: Rattus norvegicus
Source: Gene Ontology annotations
Aspect: biological process
Evidence codes: IEA electronic annotation; ISO sequence orthology

Genes annotated directly (2):
- Pycard (PYD and CARD domain containing): involved in, IEA; ISO
- Trem2 (triggering receptor expressed on myeloid cells 2): involved in, IEA; ISO

GO term: positive regulation of antigen processing and presentation of peptide antigen via MHC class II
Any process that activates or increases the frequency, rate, or extent of antigen processing and presentation of peptide antigen via MHC class II.
Identifier: GO:0002588
Synonyms: positive regulation of peptide antigen processing and presentation via MHC class II; up regulation of antigen processing and presentation of peptide antigen via MHC class II; up-regulation of antigen processing and presentation of peptide antigen via MHC class II; upregulation of antigen processing and presentation of peptide antigen via MHC class II
Parent terms: is a positive regulation of antigen processing and presentation of peptide or polysaccharide antigen via MHC class II; is a positive regulation of antigen processing and presentation of peptide antigen; is a regulation of antigen processing and presentation of peptide antigen via MHC class II
Regulates: positively regulates antigen processing and presentation of peptide antigen via MHC class II
